organ growth (GO:0035265)
Mus musculus, miEAA, GO Annotations indirect mature

microRNAs (114):
mmu-miR-466i-3p mmu-miR-669m-3p mmu-miR-297b-3p mmu-miR-344d-3p mmu-miR-1b-5p mmu-miR-362-3p mmu-miR-466j mmu-miR-410-3p mmu-miR-466p-5p mmu-miR-340-5p mmu-miR-26a-5p mmu-miR-497a-5p mmu-miR-466b-3p mmu-miR-466n-5p mmu-miR-882 mmu-miR-3082-5p mmu-miR-7a-5p mmu-miR-3473a mmu-miR-18b-5p mmu-miR-467f mmu-miR-34a-5p mmu-miR-466l-5p mmu-miR-466m-3p mmu-miR-511-5p mmu-miR-210-3p
mmu-miR-532-5p mmu-miR-466e-3p mmu-miR-3964 mmu-miR-375-3p mmu-miR-3098-3p mmu-miR-466m-5p mmu-miR-466n-3p mmu-miR-466p-3p mmu-miR-34b-5p mmu-miR-329-3p mmu-miR-15a-5p mmu-miR-1896 mmu-miR-362-5p mmu-miR-804 mmu-miR-3085-3p mmu-miR-511-3p mmu-miR-429-3p mmu-miR-181a-5p mmu-miR-19b-3p mmu-miR-1199-5p mmu-miR-466c-3p mmu-miR-759 mmu-miR-466h-5p mmu-miR-1195 mmu-miR-301b-3p
mmu-miR-466e-5p mmu-miR-3064-5p mmu-miR-5135 mmu-miR-16-5p mmu-miR-703 mmu-miR-590-3p mmu-miR-466f-3p mmu-miR-18a-5p mmu-miR-1187 mmu-miR-195a-5p mmu-miR-297a-5p mmu-miR-466d-3p mmu-miR-466a-5p mmu-miR-1958 mmu-miR-124-5p mmu-miR-185-5p mmu-miR-34a-3p mmu-miR-449a-5p mmu-miR-466i-5p mmu-miR-323-5p mmu-miR-876-5p mmu-miR-3102-5p mmu-miR-1943-5p mmu-miR-503-5p mmu-miR-20a-5p
mmu-miR-1839-5p mmu-miR-669c-3p mmu-miR-338-3p mmu-miR-31-5p mmu-miR-466o-3p mmu-miR-709 mmu-miR-546 mmu-miR-466q mmu-miR-669f-3p mmu-miR-298-5p mmu-miR-3105-3p mmu-miR-497b mmu-miR-1948-3p mmu-miR-425-5p mmu-miR-3087-3p mmu-miR-758-3p mmu-miR-204-5p mmu-miR-3470b mmu-miR-140-3p mmu-miR-141-3p mmu-miR-1904 mmu-miR-541-5p mmu-miR-124-3p mmu-miR-139-5p mmu-miR-466a-3p
mmu-miR-149-5p mmu-miR-467g mmu-miR-344e-3p mmu-miR-3113-5p mmu-miR-3089-5p mmu-miR-494-3p mmu-miR-466d-5p mmu-miR-1198-5p mmu-miR-17-5p mmu-miR-155-5p mmu-miR-669m-5p mmu-miR-1897-5p mmu-miR-1929-5p mmu-miR-466k
